GO term: acetyl-CoA metabolic process
Species: Aspergillus nidulans FGSC A4
Database: Gene Ontology annotations
Description: The chemical reactions and pathways involving acetyl-CoA, a derivative of coenzyme A in which the sulfhydryl group is acetylated; it is a metabolite derived from several pathways (e.g. glycolysis, fatty acid oxidation, amino-acid catabolism) and is further metabolized by the tricarboxylic acid cycle. It is a key intermediate in lipid and terpenoid biosynthesis.
Identifier: GO:0006084
Synonyms: acetyl coenzyme A metabolic process; acetyl coenzyme A metabolism; acetyl-CoA metabolism
Parent terms: is a acyl-CoA metabolic process
Child terms with annotated genes: acetyl-CoA biosynthetic process (7); isopentenyl diphosphate biosynthetic process, mevalonate pathway (3)
Aspect: biological process
Evidence codes: IBA biological aspect of ancestor; IEA electronic annotation

Genes annotated directly (1):
- erg13 (hydroxymethylglutaryl-CoA synthase): involved in, IBA; IEA

Further genes annotated to more specific terms (10):
AN4914 ANIA_02436 ANIA_05162 ANIA_06708 ANIA_09403 erg12 erg8 facA mvd1 pdx1
